# translation elongation factor binding

Organism: Arabidopsis thaliana
Source: Gene Ontology annotations
Aspect: molecular function
Evidence codes: IBA biological aspect of ancestor; ISS sequence or structural similarity

Binding to a translation elongation factor, any polypeptide factor involved in the peptide elongation in ribosome-mediated translation.

Genes annotated directly (3):
- AT5G22480 (ZPR1 zinc-finger domain protein): enables, IBA
- AT5G37340 (ZPR1 zinc-finger domain protein): enables, IBA
- emb2726 (elongation factor Ts family protein): enables, ISS

Identifier: GO:0061770
Parent terms: is a protein binding
